paranodal junction assembly
Canis lupus familiaris, Gene Ontology annotations

Formation of the junction between an axon and the glial cell that forms the myelin sheath. Paranodal junctions form at each paranode, i.e. at the ends of the unmyelinated nodes of Ranvier.

Identifier: GO:0030913
Synonyms: paranodal axoglial junction formation; paranodal junction biosynthesis; paranodal junction formation
Parent terms: is a cell-cell junction assembly; is a cellular component assembly involved in morphogenesis; part of myelin assembly
Aspect: biological process
Evidence codes: IEA electronic annotation

Genes annotated directly (1):
- CD9 (CD9 molecule): involved in, IEA
